superficial stratum of isLim
Mus musculus, Enrichr library Allen Brain Atlas

Set type: genes expressed above or below the brain average in a brain structure
Resource: http://www.brain-map.org/

Up-regulated or higher (301):
Abca9, Abhd15, Acoxl, Acsbg1, ACSM2A, Acsm5, Actn2, Ada, Adamts2, Adgrg6, Adora3, Aebp1, Ahnak, Angptl3, Ankk1, Ankrd16, Antxr2, Anxa2, Apoh, Arl9, Arsi, Atm, Awat2, Best1, Bmp2,
Bnc2, Bst1, C11ORF63, C11ORF74, C11ORF86, C15ORF40, C1ORF111, C1ORF112, C1ORF185, C2cd3, C2ORF49, C5ORF28, C5ORF45, C5ORF46, C6ORF118, C6ORF201, C7ORF31, C7ORF62, Ca7, Ca9, Calcb, Card11, Catsperg2, Ccdc82, Cd177,
Cd209b, Cd300a, Cd53, Cd84, Cdk1, Cfb, Chst9, Cited1, CMTM2, Cnot6, Col1a1, Col1a2, Col4a6, Crybb1, Crygb, Cst5, Cwf19l2, Cxcr5, Cyp20a1, Cyth4, Decr1, Dkk1, Dock5, Drd5, Ednra,
Efcab9, Efemp1, Efna2, En1, En2, Enam, Exph5, Fam180a, FAM90A1, Fer1l5, Fitm1, Fkbp10, Foxd1, Frrs1, Fxyd3, Gata4, Gatad2a, Gbp4, Gcgr, Ggh, Gja5, Gjb6, Gjd3, Grpel2, Gsc,
Gstcd, HIST2H2BF, Hoxc9, Hpse, Hus1, Icam2, Icmt, Igdcc4, Il18r1, Il1rl1, Il24, Ino80c, Invs, Ipo11, Irx3, Irx4, Isl2, Itgae, Itih2, Itih4, Kcnk15, Kcnk5, Kcnmb2, Kcnq4, KIAA1751,
KIF4A, Klf15, Klhdc7a, Klk10, Krt79, Lcp2, Ldlrad3, LOC730159, Loxl4, Lrig3, Lrrc1, Lrrc19, Lrtm1, Lsm2, Ly6g5c, Ly6g6d, Lyg1, Lypd5, Mad2l1bp, Magea10, Magee2, Mbd3l1, Mcoln3, Med1, Mex3c,
Mfng, Mgat4c, Mgp, Mipol1, Mmp10, Mmp27, Mms22l, Mrc2, Mrgpre, Mro, Mtbp, Mustn1, Myf6, Myl9, Myo15a, Myo1f, Nek2, Neurod4, Nfe2l3, Nhej1, Nhlrc3, Nid1, Ninj2, Nkain4, Nol12,
Notch2, Nox4, Npnt, Nr2e3, Nsun4, Nup42, Oas2, Or13d1, Or1b1, OR1L6, Or1m1, Or2ag1, Or5i1, OR5J2, Pakap, Parp12, Pax7, Pbx3, Pcdha6, Pcdhga6, Pcdhgb5, Pfdn4, Pfn4, Pgk2, Phldb1,
Phtf1, Pign, Pla2r1, Plat, Plch1, Plin5, Pnck, Pof1b, Prkag3, Prr16, Ptger2, Pth2r, Pthlh, Rfesd, Rhbdl2, Rhcg, Rhobtb1, Rilp, Ripor3, Zfp36, Rnf40, Rp1, Rpe65, Rrh, S100a1,
S100a3, S1pr2, Samd4, Scn3a, Sdr16c5, Sema3d, Serpinb13, Spic, Serpinb7, Serpinh1, Slain2, Slc13a1, Slc16a3, Slc26a11, Slc34a3, Slc38a11, Slc43a1, Slc46a3, Slc47a1, Slc6a12, Slc6a20b, Snx4, Socs4, Spdef, Spint1,
Srgap1, Stk33, Stx18, Styk1, Sult6b1, Sycp1, Syt4, Taf3, Tas1r3, Terf2ip, Tespa1, Tgfb1, Thoc1, Tifa, Tmem101, Tmem82, Top1mt, Tram1, Tram1l1, Tspo2, Tubgcp4, Txk, Ubd, Ube2l6, Ubxn2a,
Ugt1a1, UGT1A4, Unc45b, Upp1, Usp18, Vgll1, Vpreb3, Vsig10l, Vsig8, Vtn, Washc3, Wfdc2, Wnt3a, Xaf1, Zbtb12, Zc3h12c, Zdhhc11, Zfp551, Zfp711, Zfp82, Zfyve26, Zmat1, Zmym1, ZNF35, ZNF778,
Znrf4

Down-regulated or lower (300):
Rasa2, Bpifb1, Trpm5, Tctn2, Zfp579, Psmd8, Inhba, Tfap2d, Or6n1, Bace2, Etfdh, Plxna2, Copz1, Fcf1, Ybx1, Plekhm3, Cpne8, Prpf38b, Rad54l, Ccdc117, Jam2, Cyp2u1, Exoc7, Gfra3, Hmgxb3,
Eomes, Bysl, Mmp7, Kdm4d, Rtl5, Pja2, Psme3ip1, Cmpk1, Gnai3, Colec10, Raver1, Foxd2, Zhx1, Lgr5, Jmjd8, Aldh1b1, Slc7a5, Pigf, Cryba4, Ptgs2, Wfdc5, Pde8a, Iglon5, C22ORF23, Snx13,
Shmt1, Dnajc14, Gimap4, Birc3, Sft2d2, Samd12, Entpd5, Eps8l3, Mrps31, Gabpa, RSPH3, Neu1, Glt6d1, Exosc4, Actl6a, Specc1l, Dusp4, Ppp1r9a, Mier2, Ar, Coq8b, Cfap251, Tmc4, Ccndbp1, Rcvrn,
Foxl1, Col2a1, Upf3b, Cyb561d2, Fabp3, Rab11fip3, Nfe2l2, C15ORF27, Prap1, Poc1a, Mospd2, Prss50, Gsx1, Utp18, Hebp2, Rnf186, Xcl1, Plaur, Sall3, Npc1l1, Rpap3, Tmem121, Pcdh9, Pak1ip1, Prpf18,
Clpx, Tmem220, Krtcap2, Snx6, Gucy1b1, Abhd2, Ssu72, Ip6k2, Rin3, Tmem54, Adamts6, Phf21b, Per1, Selp, Lrp2, Lypd4, Trak2, Kif5c, Fam76a, Hes1, ZNF804B, Ccdc97, Timm23, Adra2b, Os9,
ZNF790, Gadl1, Gpr19, Azin1, Mdfi, Slc25a32, Ilkap, Sebox, Ptk2b, Lgals12, T, Rnf121, Arpc3, Sipa1l3, Mrps23, Socs3, Vps29, Esf1, Tmem209, Mcm4, Tada2b, Zfp503, Lypd3, Plaat5, Slc10a1,
Dnajb7, Ccdc180, Senp8, Smtnl2, Brca2, Ppp1r2, Nin, Zfp628, Adgrf5, Ripk3, B3galt1, Evc, Cxcl16, Lin9, Ctdp1, Lrrc57, Gc, Cpa5, Kif18a, Lmod3, Rpl30, Cables1, Ptbp2, Angel2, Mllt3,
Cul5, Depdc7, Zdhhc22, Ttll9, Txn2, Srd5a3, Ppp1ca, Rala, Exosc2, Or10q1, C12ORF10, Ankrd52, Lrrc8d, Xirp2, Zw10, Cetn3, Lefty2, Abhd14a, Lmf1, Tbc1d10c, Brip1, Fanci, Flrt1, Tysnd1, Ppih,
Zbtb24, Cdca7, Arpc1a, Cdc14a, Mrtfa, Fmnl3, Mlana, Lrrc34, Prkab1, Tbx6, Apex2, F13a1, Phox2a, Med10, Col4a4, Dpy19l1, Fam53a, Irf8, Zfp428, Adgrg4, Kcnh3, Ndufa7, Etfa, Dnaja4, Raver2,
Mindy1, Ddx47, Rfx3, Eef1b2, Vhl, Rbbp9, C10ORF71, C9ORF131, Wdr74, Tigd4, Spcs2, Morn3, Mfsd12, Adgrf1, Catsper3, Edem1, Mrpl50, ZNF25, Ramp2, Plac8, Aldh1a3, Ubxn6, Spmap2, C4ORF22, Tssk4,
Grhl2, Xkr5, Nr2c2, Cep55, Rps6ka2, Cimap1d, Galr2, Thada, Ccdc134, Golgb1, Spock3, Ccnl1, Sec16a, Cd300lg, Avpr1a, Cntln, Atf1, Stx12, Dusp14, Tm7sf2, Aarsd1, Dusp9, Lsm10, Gas2l1, Rasgef1c,
St6gal2, Mtch1, Eif2s1, Hsd17b10, Lsm5, Morn1, Cdk5, Bcl3, Auh, Grb2, Plekhm1, Ccnd1, Ppp1r13b, C2ORF88, Alg6, Eps8l1, Cxcl2, Limd1, Marco, Arl6, Kdm5d, Clint1, Klhl29, Trpm1, Atoh8
